Gene set: Guttmacher syndrome ORPHA:2957
Species: Homo sapiens
Database: Enrichr library Orphanet Augmented 2021
Set type: genes associated with a disease
Resource: http://www.orphadata.org/

Genes (101):
HOXA13, PBK, GPRC5A, CEP55, HOXD9, IQGAP3, DLX2, UCK2, HOXD4, DLX1, HOXD10, HOXB5, KAZALD1, SMAD6, HOXB13, TOP2A, KIF23, HOXC6, EN2, FERMT1, EXO1, FOXF2, HOXB8, GATA6, CDC25A,
HOXA3, NBEAP3, MCM4, FOXM1, SATB2, CDC6, LRRC8E, HOXD8, FOXD1, MET, AL589743, ECT2, KIF18B, CDX2, PPIC, HOXA4, PLCD3, NR2F2, HOXC11, PRAME, HOXD13, EVX1, HOXD11, HOXB6, TROAP,
PITX1, HOXA7, HOXC13, HOXC5, PRAC2, OSR2, HOXA5, CCT5, NEK2, TEAD4, MSX2, PITX2, HOXA10, MELK, TRIP13, HOXA11, CDK1, AURKA, HOXB7, SIM2, KDELR3, SIX1, ZBTB45P2, DEPDC1, HOXA6,
HOXB9, PPARG, FOXA1, CCNO, HOXD12, HOXD3, TPX2, TBX3, KIF4A, DSCC1, HOXC10, MNX1, MCIDAS, BIRC5, FOXC1, DUSP5P1, SHOX2, KIF20A, HOXC9, HJURP, TFAP2A, HOXC8, HOXA9, TICRR, TMEM54,
PRC1
